ETV5 (ETS variant transcription factor 5)
Homo sapiens, RegNetwork

Targets (3):
- MMP2 (matrix metallopeptidase 2)
- ICAM1 (intercellular adhesion molecule 1)
- AR (androgen receptor)
